Organism: Homo sapiens
Source: Rat Genome Database disease ontology annotations
Evidence codes: IAGP association of genotype and phenotype

Genes annotated directly (4):
- APTX (aprataxin): IAGP from ClinVar
- PPARGC1A (PPARG coactivator 1 alpha): IAGP from ClinVar PMID:25741868
- COQ8A (coenzyme Q8A): IAGP from ClinVar; IAGP from ClinVar PMID:24033266
- COQ2 (coenzyme Q2, polyprenyltransferase): IAGP from ClinVar; IAGP from OMIM; IAGP from ClinVar PMID:12682339; 9 more

Disease: primary coenzyme Q10 deficiency 1
A primary coenzyme Q10 deficiency that has material basis in an autosomal recessive mutation of the COQ2 gene on chromosome 4q21.22-q21.23.
Identifier: DOID:0070238
Synonyms: coenzyme Q deficiency 1; COQ10D1; CoQ deficiency 1; primary CoQ10 deficiency 1; ubiquinone deficiency 1
Parent terms: is a coenzyme Q10 deficiency disease
